# regulation of neurotransmitter secretion (GO:0046928)

Organism: Caenorhabditis elegans
Source: WormEnrichr library Coexpression Predicted GO Biological Process 2018
Set type: genes predicted for the term from their co-expression with genes already linked to it

Genes (200):
tag-180, cwp-5, gpcp-1, unc-9, lgc-50, F54C9.7, unc-41, acy-2, sulp-1, npr-16, snt-3, egl-21, pde-3, flp-18, flp-9, kin-2, hda-4, feh-1, tpa-1, cka-2, pdfr-1, nlp-14, unc-80, unc-64, unc-47,
rab-3, twk-29, gbb-1, egl-36, ceh-24, lgc-56, egl-8, lgc-57, ida-1, egl-3, trp-2, dop-5, lgc-38, gar-1, unc-49, mec-1, hif-1, snt-1, nlp-1, bug-1, unc-10, tom-1, dyn-1, clip-1, nhr-6,
gar-3, gpa-2, unc-36, flp-7, ubc-21, twnk-1, npr-27, twk-17, kin-1, kvs-1, cpna-4, cha-1, lin-14, abts-3, unc-73, mgl-3, rbf-1, sng-1, unc-25, jnk-1, mec-4, lite-1, lin-2, egl-19, cfi-1,
madd-4, slo-1, ckk-1, lad-2, avr-14, lgc-46, che-12, gnrr-4, unc-18, sta-1, gpa-3, cab-1, cdk-14, F21D12.3, aex-6, rab-37, unc-16, camt-1, cmk-1, sol-1, unc-43, cho-1, acr-19, dgk-1, saeg-1,
cal-4, lgc-30, daf-37, egl-2, ptl-1, ceh-18, M03C11.1, aat-5, unc-13, lgc-58, K09E9.4, ncx-4, grk-2, rimb-1, sbt-1, plc-1, snet-1, acy-1, frm-3, mec-7, cpna-5, lgc-39, twk-43, unc-7, pde-4,
unc-2, tbc-8, ptp-3, npr-3, snt-7, zfh-2, eat-4, dop-1, tyra-3, unc-31, syd-1, unc-17, ccb-1, marc-5, twk-39, lron-14, egl-47, unc-53, unc-14, kcc-2, unc-104, dlk-1, cccp-1, olrn-1, dkf-2,
ubc-17, trk-1, nca-2, tax-6, cat-1, snt-4, snn-1, ser-2, gpa-7, npr-18, dop-3, ckr-2, rga-6, egl-10, mod-1, kin-29, scd-2, klu-1, tmc-1, mec-9, unc-103, flp-1, jph-1, amt-3, unc-58,
daf-5, gbb-2, glr-3, qui-1, mgl-2, tbc-16, glc-3, klu-2, pde-1, kcnl-2, sad-1, unc-79, cdka-1, pkc-1, unc-77, gar-2, slo-2, glr-5, mec-18, glr-1, trp-1, dyc-1, dop-2, F10E7.9, aex-3
